Organism: Homo sapiens
Source: Human Phenotype Ontology gene annotations

Genes with this phenotype in their diseases (7):
- ACADVL (acyl-CoA dehydrogenase very long chain): very long chain acyl-CoA dehydrogenase deficiency (OMIM:201475, 2/3)
- AFF3 (ALF transcription elongation factor 3): KINSSHIP syndrome (OMIM:619297, 2/18)
- CPT2 (carnitine palmitoyltransferase 2): Carnitine Palmitoyltransferase II Deficiency, Infantile (OMIM:600649, 1/1)
- DCTN1 (dynactin subunit 1): Perry syndrome (OMIM:168605, 3/6)
- HTRA2 (HtrA serine peptidase 2): 3-methylglutaconic aciduria type 8 (OMIM:617248, 1/5)
- MTFMT (mitochondrial methionyl-tRNA formyltransferase): combined oxidative phosphorylation defect type 15 (OMIM:614947, 1/3)
- SLC6A5 (solute carrier family 6 member 5): hyperekplexia 3 (OMIM:614618, 1/6)

Further genes annotated to more specific terms (15):
- SLC2A10 (solute carrier family 2 member 10)
- GET3 (guided entry of tail-anchored proteins factor 3, ATPase)
- LAMP2 (lysosome associated membrane protein 2)
- GPX4 (glutathione peroxidase 4)
- ADGRG6 (adhesion G protein-coupled receptor G6)
- TXNDC15 (thioredoxin domain containing 15)
- RFC4 (replication factor C subunit 4)
- SCO2 (synthesis of cytochrome C oxidase 2)
- TSPYL1 (TSPY like 1)
- DOT1L (DOT1 like histone lysine methyltransferase)
- KIT (KIT proto-oncogene, receptor tyrosine kinase)
- MYL2 (myosin light chain 2)
- DDC (dopa decarboxylase)
- COL2A1 (collagen type II alpha 1 chain)
- SLC25A20 (solute carrier family 25 member 20)

Phenotype: Respiratory arrest
Identifier: HP:0005943
Synonyms: Breathing cessation
Parent terms: is a Respiratory insufficiency
Child terms with annotated genes: Cardiorespiratory arrest (15)
